Organism: Homo sapiens
Source: HGNC gene groups

Members (2):
- HEMK1 (HemK methyltransferase 1, mitochondrial release factors N(5)-glutamine)
- HEMK2

Gene group: 7BS protein glutamine methyltransferases
Identifier: HGNC group 3582
Parent terms: subgroup of 7BS protein methyltransferases
